microRNA set: U2 snRNP (GO:0005686)
Species: Mus musculus
Database: miEAA, GO Annotations indirect mature

microRNAs (7):
- mmu-miR-136-5p
- mmu-miR-149-5p
- mmu-miR-181a-5p
- mmu-miR-338-3p
- mmu-miR-511-5p
- mmu-miR-532-5p
- mmu-miR-709
